Regulon: ERF2 binding targets
Species: Arabidopsis thaliana
Database: Plant Cistrome DAP-seq (O'Malley et al. 2016)
Family: AP2EREBP
Product: ethylene responsive element binding factor 2
GEO sample: GSM1925097
Assay: DAP-seq on native, methylated leaf genomic DNA
Peaks: 726
Target rule: peak summit from 1,000 bp upstream to 200 bp downstream of the gene start

Genes with a peak near their start (287):
2-Cys Prx B, ABCB29, ABI5, ACR11, AGO2, AGO3, AGP23, AKINBETA1, ALKBH2, AOX1A, ASHR2, AT1G01760, AT1G02370, AT1G04930, AT1G04945, AT1G10980, AT1G11540, AT1G11630, AT1G11640, AT1G11930, AT1G12030, AT1G14780, AT1G15125, AT1G15825, AT1G18270,
AT1G18680, AT1G19680, AT1G20290, AT1G23390, AT1G33100, AT1G33110, AT1G33250, AT1G33415, AT1G34315, AT1G44224, AT1G47497, AT1G48750, AT1G49170, AT1G51370, AT1G51570, AT1G51580, AT1G52750, AT1G53780, AT1G53785, AT1G56180, AT1G65070, AT1G65080, AT1G65230, AT1G65950, AT1G71180,
AT1G71370, AT1G71850, AT1G73050, AT1G75000, AT1G75335, AT1G77550, AT1G77570, AT2G01023, AT2G01480, AT2G02061, AT2G06667, AT2G13440, AT2G15580, AT2G19630, AT2G20360, AT2G21690, AT2G21700, AT2G23540, AT2G23672, AT2G25760, AT2G28600, AT2G30000, AT2G30985, AT2G31920, AT2G32415,
AT2G32600, AT2G33847, AT2G34530, AT2G34970, AT2G35920, AT2G38330, AT2G39020, AT2G41120, AT2G41130, AT2G41225, AT2G41760, AT2G43780, AT2G48080, AT3G01620, AT3G01630, AT3G01705, AT3G01720, AT3G02420, AT3G02430, AT3G02740, AT3G05937, AT3G07910, AT3G08630, AT3G08640, AT3G09060,
AT3G09585, AT3G10030, AT3G10526, AT3G11950, AT3G11960, AT3G13225, AT3G13780, AT3G17152, AT3G18280, AT3G19630, AT3G21215, AT3G21755, AT3G23940, AT3G26130, AT3G26700, AT3G28330, AT3G29300, AT3G41761, AT3G44950, AT3G45740, AT3G45770, AT3G45880, AT3G48800, AT3G48810, AT3G50030,
AT3G50140, AT3G50270, AT3G50790, AT3G54630, AT3G55680, AT3G55690, AT3G57700, AT3G58140, AT3G60200, AT3G60410, AT3G62710, AT4G02370, AT4G02820, AT4G04925, AT4G07950, AT4G11870, AT4G13720, AT4G16748, AT4G25070, AT4G25170, AT4G25410, AT4G31010, AT4G32250, AT4G34265, AT5G02815,
AT5G02960, AT5G03660, AT5G04970, AT5G06280, AT5G09560, AT5G09655, AT5G10340, AT5G16235, AT5G16860, AT5G17070, AT5G19025, AT5G19050, AT5G19900, AT5G27980, AT5G27990, AT5G31412, AT5G40645, AT5G43420, AT5G43960, AT5G45700, AT5G49138, AT5G53440, AT5G55580, AT5G59770, AT5G60460,
AT5G62080, AT5G62200, AT5G62650, AT5G64320, AT5G67020, ATGSTF13, ATH9, B73, CAT5, CCS, CDC48C, CIPK18, CLH1, COL5, CSLB01, CYCD5;1, CYP71B21, DEAR2, DI21, E2F3, EIF2, ELF7, emb1473, emb1796, EMB2219,
ENODL17, ENODL19, EXO70B2, EXO84B, EYE, FOLT1, GAD2, GAUT3, GEM, GIK, GLT1, GSL1, HMA5, HP6, HVA22K, LBD11, LPA3, LSP1, LST8-1, LSU2, LSU3, MAK10, MAPKKK18, MED22B, MGT4,
MKK5, MS5, NIC2, NPX1, NRT1.1, NS1, NTRA, NUP1, ORG1, OTC, OTP43, PAD2, PDE331, PDIL5-1, PEX13, PHB4, PHOT2, Phox4, PME3, PP2-A1, PP2-B1, PPa6, PRR7, PSAD-2, PSAH-1,
PSBP-2, PTP1, PYL7, RAP2.9, RHA3A, ROS3, RPL3B, RSR4, RSW10, SAR1, SDH2-1, SDH2-2, SDN1, SHW1, SIGF, SIR, SK20, SKdZeta, SKOR, SLP1, SPPL5, SQE2, SRS2, SUVR4, SYN1,
TBL45, TERT, Tic20-I, TMN7, TOC159, TOM22-V, TOM40, TRM25, TRXF1, UGE2, XT1, XXT4
